Set: PMC7825356-8844261.f3.docx-46-ZFHX2 ZFHX2
Species: Homo sapiens
Database: Enrichr library Rummagene transcription factors
Study: PMC7825356
Set type: gene sets mined from supplementary tables of open-access papers
Resource: https://rummagene.com/

Genes (50):
PHF7, ANKRD12, SIM1, RPS15A, NEK8, TNFRSF12A, SYNE1, MMP17, ACAN, GATB, CD200R1L, RNF144A, UNC5C, DAG1, FAIM2, IFT80, CACNG4, LRRC59, HMX2, OXTR, QPCTL, RBFOX2, MSTN, MBNL3, C1QBP,
SNX10, METTL15, RBM19, ADAM12, SLC60A2, CBS, HAP1, DDX6, DNAAF10, TENT5B, SLC12A8, SHE, CD200R1, RILPL1, RANGRF, EIF2AK3, CLIC5, POC1B, ADD1, METTL15P1, ELP1, TNNI1, TEX2, FRAT1, MOV10
